Gene class: Elevated expression in Pituicytes/FSCs (cell type)
Species: Homo sapiens
Database: Human Protein Atlas

Genes (383):
- A2M: (cell type enhanced, 349.9 nCPM)
- ABCA6: (cell type enhanced, 338.3 nCPM)
- ABCA8: (cell type enhanced, 397.3 nCPM)
- ABCC12: (cell type enhanced, 1.9 nCPM)
- ACADL: (cell type enhanced, 87.8 nCPM)
- ADAMTS17: (cell type enhanced, 275.0 nCPM)
- ADAMTS18: (cell type enhanced, 47.7 nCPM)
- ADAMTS8: (cell type enhanced, 18.0 nCPM)
- ADCYAP1R1 (ADCYAP receptor type I): (cell type enhanced, 151.5 nCPM)
- ADGRB3: (cell type enhanced, 1372.8 nCPM)
- ADGRL2: (cell type enhanced, 781.0 nCPM)
- ADGRL3: (cell type enhanced, 672.8 nCPM)
- ADGRV1: (cell type enhanced, 3636.3 nCPM)
- ADRA1A: (cell type enhanced, 108.4 nCPM)
- AFF2: (cell type enhanced, 466.8 nCPM)
- AHCYL2: (cell type enhanced, 1134.1 nCPM)
- AK5: (cell type enhanced, 238.8 nCPM)
- AL354822.1: (cell type enhanced, 5.7 nCPM)
- ANKRD30BL: (cell type enhanced, 85.5 nCPM)
- ARAP2: (cell type enhanced, 558.2 nCPM)
- ARC: (cell type enhanced, 301.6 nCPM)
- ARHGEF4: (cell type enhanced, 158.7 nCPM)
- ARL9: (cell type enhanced, 34.1 nCPM)
- ARNT2: (cell type enhanced, 200.2 nCPM)
- ASPNAT: (cell type enhanced, 96.2 nCPM)
- ASTN1: (cell type enhanced, 182.6 nCPM)
- ASTN2 (astrotactin 2): (cell type enhanced, 2079.4 nCPM)
- ATOH8: (cell type enhanced, 121.7 nCPM)
- ATP10D: (cell type enhanced, 206.0 nCPM)
- ATP13A4 (ATPase 13A4): (cell type enhanced, 542.5 nCPM)
- ATP1A2: (cell type enhanced, 463.0 nCPM)
- ATP1B2 (ATPase Na+/K+ transporting subunit beta 2): (group enriched, 233.6 nCPM)
- B3GALT1: (cell type enriched, 1520.3 nCPM)
- BHMT2: (cell type enhanced, 90.0 nCPM)
- BOC: (cell type enhanced, 645.9 nCPM)
- C1orf21: (cell type enhanced, 726.6 nCPM)
- C20orf202 (chromosome 20 open reading frame 202): (cell type enhanced, 1.2 nCPM)
- C2CD4C: (cell type enhanced, 2.7 nCPM)
- CA12: (cell type enhanced, 455.8 nCPM)
- CACHD1: (cell type enhanced, 417.1 nCPM)
- CACNA2D1: (cell type enhanced, 726.6 nCPM)
- CACNA2D3: (cell type enhanced, 808.5 nCPM)
- CACNB2: (cell type enhanced, 1486.1 nCPM)
- CALB2: (cell type enhanced, 19.9 nCPM)
- CALCRL: (cell type enhanced, 176.1 nCPM)
- CASTOR1: (cell type enhanced, 23.6 nCPM)
- CBARP: (cell type enhanced, 25.8 nCPM)
- CCDC148: (cell type enhanced, 178.7 nCPM)
- CCDC152 (coiled-coil domain containing 152): (cell type enhanced, 48.0 nCPM)
- CCDC158: (cell type enhanced, 29.8 nCPM)
- CCDC175: (cell type enhanced, 42.8 nCPM)
- CDC14B (cell division cycle 14B): (cell type enhanced, 332.6 nCPM)
- CDC42EP4: (cell type enhanced, 263.2 nCPM)
- CDH2: (cell type enhanced, 475.1 nCPM)
- CDH6: (cell type enhanced, 113.4 nCPM)
- CECR2: (cell type enhanced, 275.9 nCPM)
- CHI3L1: (cell type enhanced, 75.4 nCPM)
- CHL1 (cell adhesion molecule L1 like): (cell type enhanced, 356.5 nCPM)
- CHN1 (chimerin 1): (cell type enhanced, 439.2 nCPM)
- CHST10 (carbohydrate sulfotransferase 10): (cell type enhanced, 24.9 nCPM)
- CHST11: (cell type enhanced, 1040.0 nCPM)
- CHST2 (carbohydrate sulfotransferase 2): (cell type enhanced, 24.6 nCPM)
- CNIH3: (cell type enhanced, 117.8 nCPM)
- CNTN4: (cell type enhanced, 1263.3 nCPM)
- CNTN6: (cell type enhanced, 144.9 nCPM)
- COL11A1: (cell type enhanced, 432.5 nCPM)
- COL13A1: (cell type enhanced, 16.4 nCPM)
- COL1A2: (cell type enhanced, 546.0 nCPM)
- COL25A1: (cell type enriched, 9594.6 nCPM)
- COL4A5: (cell type enhanced, 815.8 nCPM)
- COL4A6: (cell type enhanced, 264.4 nCPM)
- COL5A2 (collagen type V alpha 2 chain): (cell type enhanced, 188.3 nCPM)
- COL8A1: (cell type enhanced, 891.6 nCPM)
- COL9A2: (cell type enhanced, 61.4 nCPM)
- CP: (cell type enhanced, 898.5 nCPM)
- CPSF4L: (cell type enhanced, 6.6 nCPM)
- CRYGN: (cell type enhanced, 2.8 nCPM)
- CRYM: (cell type enhanced, 50.9 nCPM)
- CTNND2: (cell type enhanced, 1102.3 nCPM)
- CTXND1: (cell type enhanced, 63.7 nCPM)
- CXCL14: (cell type enhanced, 1723.1 nCPM)
- CYP1B1: (cell type enhanced, 256.8 nCPM)
- CYP7B1: (cell type enhanced, 171.5 nCPM)
- CYSLTR2: (cell type enhanced, 44.7 nCPM)
- DCHS1: (cell type enhanced, 14.8 nCPM)
- DCLK1 (doublecortin like kinase 1): (cell type enhanced, 844.1 nCPM)
- DEPTOR: (cell type enhanced, 448.9 nCPM)
- DLC1: (cell type enhanced, 1344.7 nCPM)
- DLG2 (discs large MAGUK scaffold protein 2): (cell type enhanced, 4337.8 nCPM)
- DLGAP1: (cell type enhanced, 3341.3 nCPM)
- DTNA: (cell type enhanced, 963.4 nCPM)
- EDN3: (cell type enriched, 722.6 nCPM)
- EDNRB: (cell type enhanced, 91.5 nCPM)
- EFNA5: (cell type enhanced, 1942.0 nCPM)
- ELMO1: (cell type enhanced, 1100.1 nCPM)
- ELOVL2: (cell type enhanced, 127.7 nCPM)
- EMILIN1: (cell type enhanced, 39.2 nCPM)
- EML4: (cell type enhanced, 672.7 nCPM)
- ENPP5: (cell type enhanced, 205.7 nCPM)
- ENSG00000273291: (cell type enhanced, 12.3 nCPM)
- ENSG00000279983: (cell type enhanced, 12.4 nCPM)
- ENSG00000290316: (cell type enhanced, 17.1 nCPM)
- EPHA4: (cell type enhanced, 256.4 nCPM)
- EPHB2: (cell type enhanced, 100.3 nCPM)
- ERBB4: (cell type enhanced, 10589.5 nCPM)
- ESYT3: (cell type enhanced, 21.6 nCPM)
- FAM13A: (cell type enhanced, 1236.3 nCPM)
- FAM184A: (cell type enhanced, 305.2 nCPM)
- FAT3 (FAT atypical cadherin 3): (cell type enhanced, 2681.6 nCPM)
- FAXC: (cell type enhanced, 81.1 nCPM)
- FBN1: (cell type enhanced, 251.4 nCPM)
- FBXL7: (cell type enhanced, 1530.9 nCPM)
- FBXO21: (cell type enhanced, 335.1 nCPM)
- FER1L5: (cell type enhanced, 32.8 nCPM)
- FEZF1: (cell type enhanced, 9.2 nCPM)
- FGF10: (cell type enhanced, 116.5 nCPM)
- FGF2: (cell type enhanced, 69.7 nCPM)
- FMNL2: (cell type enhanced, 969.0 nCPM)
- FRMD5: (cell type enhanced, 956.4 nCPM)
- FRMPD3 (FERM and PDZ domain containing 3): (cell type enhanced, 27.1 nCPM)
- FZD1: (cell type enhanced, 36.4 nCPM)
- FZD5: (cell type enhanced, 47.4 nCPM)
- FZD8: (cell type enhanced, 28.5 nCPM)
- GABRE: (cell type enhanced, 107.8 nCPM)
- GABRG3: (cell type enhanced, 287.2 nCPM)
- GALNT10: (cell type enhanced, 783.1 nCPM)
- GAP43: (cell type enhanced, 70.7 nCPM)
- GAREM1: (cell type enhanced, 1824.3 nCPM)
- GDF5 (growth differentiation factor 5): (cell type enhanced, 10.2 nCPM)
- GFRA1: (cell type enhanced, 419.3 nCPM)
- GGT5: (cell type enhanced, 47.3 nCPM)
- GLI3: (cell type enhanced, 273.6 nCPM)
- GLIS3: (cell type enhanced, 856.8 nCPM)
- GPC3: (cell type enhanced, 224.9 nCPM)
- GPC6: (cell type enhanced, 3669.2 nCPM)
- GPM6B: (cell type enhanced, 714.2 nCPM)
- GPR173: (cell type enhanced, 89.9 nCPM)
- GPR88: (group enriched, 32.3 nCPM)
- GREB1L (GREB1 like retinoic acid receptor coactivator): (cell type enhanced, 391.8 nCPM)
- GRIK3: (cell type enriched, 841.5 nCPM)
- GRIK4: (cell type enhanced, 142.7 nCPM)
- GRIK5: (cell type enhanced, 41.1 nCPM)
- GUCY1A2: (cell type enhanced, 313.1 nCPM)
- HFM1 (helicase for meiosis 1): (cell type enhanced, 80.8 nCPM)
- HMBOX1: (cell type enhanced, 386.5 nCPM)
- HMCN1: (cell type enhanced, 763.6 nCPM)
- HMGA2: (cell type enhanced, 455.3 nCPM)
- HNRNPLL: (cell type enhanced, 310.0 nCPM)
- HPSE2: (cell type enhanced, 232.7 nCPM)
- HS6ST2: (cell type enhanced, 237.3 nCPM)
- HYCC1: (cell type enhanced, 570.7 nCPM)
- IFI44L: (cell type enhanced, 51.8 nCPM)
- IGFBP6: (cell type enhanced, 324.7 nCPM)
- IL17RD: (cell type enhanced, 33.8 nCPM)
- IL6: (cell type enhanced, 79.0 nCPM)
- IMMP2L: (cell type enhanced, 1915.7 nCPM)
- INTU: (cell type enhanced, 196.4 nCPM)
- ITGB8: (cell type enhanced, 1417.8 nCPM)
- ITGBL1: (cell type enhanced, 281.1 nCPM)
- JADE1: (cell type enhanced, 247.7 nCPM)
- JAM2: (cell type enhanced, 107.5 nCPM)
- KAT2B (lysine acetyltransferase 2B): (cell type enhanced, 663.0 nCPM)
- KCNG3: (cell type enhanced, 35.6 nCPM)
- KCNJ3: (cell type enhanced, 355.3 nCPM)
- KCTD1: (cell type enhanced, 494.4 nCPM)
- KLF14: (cell type enhanced, 1.2 nCPM)
- KLHDC8A: (cell type enhanced, 50.6 nCPM)
- L3MBTL3: (cell type enhanced, 234.7 nCPM)
- LAMA2: (cell type enhanced, 4536.1 nCPM)
- LAMA4: (cell type enhanced, 649.3 nCPM)
- LAMC1: (cell type enhanced, 454.8 nCPM)
- LANCL1 (LanC like glutathione S-transferase 1): (cell type enhanced, 200.6 nCPM)
- LANCL3: (cell type enhanced, 178.2 nCPM)
- LDB2: (cell type enhanced, 406.0 nCPM)
- LEF1: (cell type enhanced, 72.1 nCPM)
- LEFTY2: (cell type enhanced, 1.1 nCPM)
- LGI1: (cell type enhanced, 269.3 nCPM)
- LGR4: (cell type enhanced, 769.3 nCPM)
- LGR5: (group enriched, 283.4 nCPM)
- LGR6: (group enriched, 631.9 nCPM)
- LHFPL6: (cell type enhanced, 644.1 nCPM)
- LHX2: (cell type enhanced, 91.5 nCPM)
- LMO3: (cell type enhanced, 308.0 nCPM)
- LONRF2: (cell type enhanced, 1795.6 nCPM)
- LPAR1: (cell type enhanced, 254.7 nCPM)
- LRCH2: (cell type enhanced, 67.7 nCPM)
- LRP1B: (cell type enhanced, 2918.7 nCPM)
- LRP4: (cell type enhanced, 305.5 nCPM)
- LRRC1: (cell type enhanced, 254.7 nCPM)
- LRRC66: (cell type enhanced, 16.8 nCPM)
- LRRC8D: (cell type enhanced, 57.6 nCPM)
- LTBP2: (cell type enhanced, 51.7 nCPM)
- MAFIP: (cell type enhanced, 3.6 nCPM)
- MAP1B: (cell type enhanced, 728.0 nCPM)
- MAP2: (cell type enhanced, 1295.2 nCPM)
- MAP3K5: (cell type enhanced, 1412.2 nCPM)
- MAPK10: (cell type enhanced, 1383.6 nCPM)
- MAPK4: (cell type enhanced, 1914.2 nCPM)
- MBIP: (cell type enhanced, 243.4 nCPM)
- MDGA2 (MAM domain containing glycosylphosphatidylinositol anchor 2): (cell type enhanced, 443.1 nCPM)
- MECOM: (cell type enhanced, 2986.7 nCPM)
- MEGF10 (multiple EGF like domains 10): (cell type enhanced, 127.5 nCPM)
- MERTK: (cell type enhanced, 247.6 nCPM)
- METRN (meteorin, glial cell differentiation regulator): (cell type enhanced, 201.9 nCPM)
- METTL24: (cell type enhanced, 58.4 nCPM)
- MICU3: (cell type enhanced, 250.6 nCPM)
- MOXD1: (cell type enhanced, 262.4 nCPM)
- MPDZ: (cell type enhanced, 315.1 nCPM)
- MSI2: (cell type enhanced, 2836.6 nCPM)
- MYEF2: (cell type enhanced, 277.2 nCPM)
- MYO16 (myosin XVI): (cell type enriched, 2064.5 nCPM)
- MYRIP: (cell type enhanced, 1570.3 nCPM)
- NALCN: (cell type enhanced, 377.7 nCPM)
- NALF1: (cell type enhanced, 1857.7 nCPM)
- NAP1L3: (cell type enhanced, 21.3 nCPM)
- NAV3: (cell type enhanced, 1197.1 nCPM)
- NDEL1: (cell type enhanced, 406.2 nCPM)
- NECAB1: (cell type enhanced, 267.9 nCPM)
- NHS: (cell type enhanced, 936.1 nCPM)
- NHSL2: (cell type enhanced, 259.7 nCPM)
- NKAIN2: (cell type enhanced, 1141.4 nCPM)
- NKX2-8: (cell type enhanced, 4.0 nCPM)
- NLGN4X: (cell type enhanced, 739.7 nCPM)
- NLGN4Y: (cell type enhanced, 217.2 nCPM)
- NOD1: (cell type enhanced, 221.8 nCPM)
- NPAS3: (cell type enhanced, 1316.5 nCPM)
- NPNT: (cell type enhanced, 451.8 nCPM)
- NPPC: (cell type enhanced, 16.4 nCPM)
- NPTX2: (group enriched, 84.4 nCPM)
- NR4A3: (cell type enhanced, 773.9 nCPM)
- NT5E: (cell type enhanced, 118.2 nCPM)
- NUDT11: (cell type enhanced, 25.4 nCPM)
- NUDT4: (cell type enhanced, 252.2 nCPM)
- NXPH3: (cell type enhanced, 7.4 nCPM)
- NYNRIN: (cell type enhanced, 51.7 nCPM)
- OPRK1: (cell type enhanced, 5.1 nCPM)
- OR1B1: (cell type enhanced, 2.1 nCPM)
- OR3A2 (olfactory receptor family 3 subfamily A member 2): (cell type enhanced, 41.4 nCPM)
- OSBPL6: (cell type enhanced, 526.9 nCPM)
- OSGIN2: (cell type enhanced, 125.0 nCPM)
- P2RY1: (cell type enhanced, 113.5 nCPM)
- P3H2: (cell type enhanced, 522.8 nCPM)
- PAK3: (cell type enhanced, 628.6 nCPM)
- PALM: (cell type enhanced, 69.8 nCPM)
- PALMD: (cell type enhanced, 305.9 nCPM)
- PAM: (cell type enhanced, 1164.3 nCPM)
- PAPLN: (cell type enhanced, 118.2 nCPM)
- PARM1: (cell type enhanced, 202.2 nCPM)
- PCDH15: (cell type enhanced, 3767.3 nCPM)
- PCDHB1: (cell type enhanced, 3.1 nCPM)
- PDCD4: (cell type enhanced, 1128.2 nCPM)
- PDE3A: (cell type enhanced, 1070.1 nCPM)
- PDE7B: (cell type enhanced, 2708.0 nCPM)
- PDLIM5: (cell type enhanced, 1558.6 nCPM)
- PER1: (cell type enhanced, 294.1 nCPM)
- PGM2L1: (cell type enhanced, 239.0 nCPM)
- PHKA1: (cell type enhanced, 126.5 nCPM)
- PHYHIP: (cell type enhanced, 22.0 nCPM)
- PHYHIPL: (cell type enhanced, 354.3 nCPM)
- PIP5K1B: (cell type enhanced, 549.9 nCPM)
- PITPNC1: (cell type enhanced, 1514.3 nCPM)
- PLCH1: (cell type enhanced, 439.3 nCPM)
- PLCL1: (cell type enhanced, 1900.6 nCPM)
- PLEKHA5: (cell type enhanced, 1478.4 nCPM)
- PLEKHG1: (cell type enhanced, 362.2 nCPM)
- PLPPR4: (cell type enhanced, 99.7 nCPM)
- PODN: (cell type enhanced, 77.6 nCPM)
- POPDC1: (cell type enhanced, 25.8 nCPM)
- PRDM5: (cell type enhanced, 229.8 nCPM)
- PRICKLE2: (cell type enhanced, 1663.4 nCPM)
- PRR5: (cell type enhanced, 44.9 nCPM)
- PRRX1: (cell type enhanced, 218.3 nCPM)
- PTPDC1: (cell type enriched, 796.7 nCPM)
- PTPRB (protein tyrosine phosphatase receptor type B): (group enriched, 274.8 nCPM)
- PTPRT: (cell type enhanced, 3596.7 nCPM)
- PURG: (cell type enhanced, 75.2 nCPM)
- QRFPR: (cell type enhanced, 11.8 nCPM)
- RARB: (cell type enhanced, 291.2 nCPM)
- RASL12: (cell type enhanced, 33.6 nCPM)
- RAX: (cell type enhanced, 103.7 nCPM)
- RGL1: (cell type enhanced, 350.9 nCPM)
- RGPD6: (group enriched, 13.0 nCPM)
- RGS4: (cell type enhanced, 137.8 nCPM)
- RGS6: (cell type enhanced, 394.8 nCPM)
- RIMS4: (cell type enhanced, 14.4 nCPM)
- SALL2 (spalt like transcription factor 2): (cell type enhanced, 26.1 nCPM)
- SAMD4A: (cell type enhanced, 1142.3 nCPM)
- SAMD5: (cell type enhanced, 484.5 nCPM)
- SCN1A: (cell type enhanced, 233.7 nCPM)
- SCN5A: (cell type enhanced, 21.7 nCPM)
- SDC2: (cell type enhanced, 282.3 nCPM)
- SDK1 (sidekick cell adhesion molecule 1): (cell type enhanced, 2575.6 nCPM)
- SERPINI2: (cell type enhanced, 105.9 nCPM)
- SFMBT2: (cell type enhanced, 1480.0 nCPM)
- SH3PXD2B: (cell type enhanced, 404.4 nCPM)
- SHC3: (cell type enhanced, 66.2 nCPM)
- SHROOM4: (cell type enhanced, 554.2 nCPM)
- SIPA1L1: (cell type enhanced, 1745.7 nCPM)
- SIPA1L2: (cell type enhanced, 647.2 nCPM)
- SIRAL1: (cell type enhanced, 82.0 nCPM)
- SIX3: (group enriched, 183.7 nCPM)
- SIX6: (cell type enhanced, 10.8 nCPM)
- SLC1A1 (solute carrier family 1 member 1): (cell type enhanced, 398.4 nCPM)
- SLC1A3: (cell type enhanced, 1168.0 nCPM)
- SLC25A48: (cell type enhanced, 128.3 nCPM)
- SLC27A6: (cell type enhanced, 228.1 nCPM)
- SLC35D1: (cell type enhanced, 166.0 nCPM)
- SLC35G1: (cell type enhanced, 62.5 nCPM)
- SLC35G2: (cell type enhanced, 71.5 nCPM)
- SLC4A4: (cell type enhanced, 1072.2 nCPM)
- SLC5A3: (cell type enhanced, 5.2 nCPM)
- SLC9A6: (cell type enriched, 306.8 nCPM)
- SLCO1C1: (cell type enhanced, 1367.0 nCPM)
- SLF2: (cell type enhanced, 233.1 nCPM)
- SLIT2: (cell type enhanced, 2043.1 nCPM)
- SLITRK1: (cell type enhanced, 110.6 nCPM)
- SNX25: (cell type enhanced, 413.8 nCPM)
- SORCS3: (cell type enhanced, 89.1 nCPM)
- SOX5: (cell type enhanced, 1319.5 nCPM)
- SOX6: (cell type enhanced, 1003.7 nCPM)
- SPARCL1: (cell type enhanced, 1039.1 nCPM)
- SPATA1: (cell type enhanced, 94.3 nCPM)
- SPESP1-NOX5: (cell type enhanced, 4.9 nCPM)
- SPON1: (cell type enhanced, 231.3 nCPM)
- SPRED3: (cell type enhanced, 12.9 nCPM)
- SPRY1: (cell type enhanced, 216.5 nCPM)
- SPRY4: (cell type enhanced, 65.4 nCPM)
- SPTLC3: (cell type enhanced, 183.0 nCPM)
- SSBP2: (cell type enhanced, 1401.6 nCPM)
- ST3GAL5: (cell type enhanced, 618.4 nCPM)
- STK32A: (cell type enhanced, 473.9 nCPM)
- STK33: (cell type enhanced, 608.2 nCPM)
- STK39: (cell type enhanced, 932.7 nCPM)
- SUSD2: (cell type enhanced, 35.6 nCPM)
- SYDE2: (cell type enhanced, 66.9 nCPM)
- SYNM: (cell type enhanced, 240.3 nCPM)
- SYT11: (cell type enhanced, 175.5 nCPM)
- SYT12: (cell type enhanced, 17.1 nCPM)
- SYT14: (cell type enhanced, 160.6 nCPM)
- TACC1: (cell type enhanced, 1099.6 nCPM)
- TBC1D10A: (cell type enhanced, 82.9 nCPM)
- TBC1D4: (cell type enhanced, 540.2 nCPM)
- TCEAL2: (cell type enhanced, 76.9 nCPM)
- TCEAL5: (cell type enhanced, 16.8 nCPM)
- TCEAL6: (cell type enhanced, 25.0 nCPM)
- TCEAL7: (cell type enhanced, 32.7 nCPM)
- TENM1: (cell type enhanced, 250.8 nCPM)
- TENM3: (cell type enhanced, 1089.8 nCPM)
- TEX2: (cell type enhanced, 184.5 nCPM)
- TGFB2: (cell type enhanced, 195.8 nCPM)
- TIMP3: (cell type enhanced, 2468.7 nCPM)
- TLN2: (cell type enhanced, 454.7 nCPM)
- TMEM132B: (cell type enhanced, 241.2 nCPM)
- TMEM164 (transmembrane protein 164): (cell type enhanced, 405.1 nCPM)
- TMEM47: (cell type enhanced, 177.2 nCPM)
- TMT1B: (cell type enhanced, 37.2 nCPM)
- TNFRSF19: (cell type enhanced, 228.1 nCPM)
- TNIK: (cell type enhanced, 1159.5 nCPM)
- TRIM9: (cell type enhanced, 660.3 nCPM)
- TRPC1: (cell type enhanced, 252.9 nCPM)
- TRPC3 (transient receptor potential cation channel subfamily C member 3): (cell type enhanced, 60.9 nCPM)
- TTC23L (tetratricopeptide repeat domain 23 like): (cell type enhanced, 158.3 nCPM)
- UNC13C: (cell type enhanced, 288.2 nCPM)
- UNC5D: (cell type enhanced, 1683.1 nCPM)
- VIPR2: (cell type enhanced, 147.6 nCPM)
- WARS1: (cell type enhanced, 166.5 nCPM)
- WASF3: (cell type enhanced, 316.3 nCPM)
- WDR86: (cell type enhanced, 57.3 nCPM)
- WNK4: (cell type enhanced, 41.9 nCPM)
- XKRX: (cell type enhanced, 16.5 nCPM)
- XPR1: (cell type enhanced, 650.6 nCPM)
- ZCCHC7: (cell type enhanced, 1201.9 nCPM)
- ZDHHC9: (cell type enhanced, 224.4 nCPM)
- ZMAT1: (cell type enhanced, 325.5 nCPM)
- ZNF208: (cell type enhanced, 108.1 nCPM)
- ZNF334: (cell type enhanced, 59.3 nCPM)
- ZNF404: (cell type enhanced, 18.9 nCPM)
- ZNF483: (cell type enhanced, 339.5 nCPM)
- ZNF521: (cell type enhanced, 518.3 nCPM)
- ZNF676: (cell type enhanced, 15.2 nCPM)
- ZNF728: (cell type enhanced, 16.4 nCPM)
- ZNF90 (zinc finger protein 90): (cell type enhanced, 34.4 nCPM)
- ZNRF2: (cell type enhanced, 300.4 nCPM)
